Organism: Homo sapiens
Source: DSigDB
Evidence: text mining of abstracts

Genes named with it (2):
- BBS9 (Bardet-Biedl syndrome 9): PMID 20171941, 22128741, 22368115, 20732687, 23870880, 24369619
- PHETA1 (PH domain containing endocytic trafficking adaptor 1): PMID 22846798, 23532873, 23010110, 22115533, 21809089, 22980809

Compound: HEPTANE
